Organism: Homo sapiens
Source: ChEA3, ARCHS4 co-expression library
Content: the 300 genes whose expression follows the factor's most closely across public RNA-seq samples

Co-expressed genes (300):
OR5M2P, OR5K3, U2AF2, ATXN7L3, UPF1, BAG6, TAOK2, PRPF19, GANAB, HNRNPL, PRRC2A, BLTP2, HDGF, PRKCSH, NOP9, NACC1, MOGS, APH1A, INPPL1, MINK1, EIF4G1, KDM5C, PBX2, NFE2L1, NELFB,
CHMP4B, HNRNPUL1, GNB1, TRAF7, CLUH, RAB35, RAD23B, FAM120A, CENPB, SMG5, PPP6R1, ERF, MGAT4B, ISY1-RAB43, SZRD1, INTS1, EEF2, AKT1, HIRA, PPP1R9B, LRRC59, SUPT6H, SBF1, ANKRD52, TMEM259,
CIC, CSNK1G2, CAPNS1, CDC42BPB, ARF3, SCRIB, RNF17, GCN1, SNRNP70, PRKACA, DAZAP1, GNB2, FLII, DNM2, HDLBP, SDF4, DNAJC5, ZDHHC5, ANAPC2, CARM1, ACIN1, DVL1, PCNX3, LASP1, MAZ,
SH3BP5L, SCAF1, SREBF2, UBTF, SEC16A, ZNF598, MTA2, GRINA, ARHGDIA, MYH9, PTPA, LAMP1, MFN2, NUCB1, MLLT1, ZC3H7B, HNRNPUL2, SRRM2, FBRS, FBXL19, TRIM28, LSM14B, ZNF664, TBC1D9B, ZNF512B,
VARS1, P4HB, PKM, LMNB2, DLST, SEPTIN9, FAM168B, CPSF7, INCENP, PSMD3, TLN1, GSK3A, PES1, IRAK1, USP5, YBX1, ACTN4, PPP1R12C, PRPF8, CTDNEP1, SEC61A1, CANT1, SENP3, HNRNPUL2-BSCL2, STRN4,
PRR12, ZBTB7B, SF1, ARFGAP1, PTPN23, PLXNB2, MAPKAPK2, GTF3C1, YKT6, RPS6KA4, TKT, ATN1, RAB5C, TMEM63B, NEURL4, SKI, PKN1, DCAF15, IPO7, SLC4A2, USP19, PIEZO1, TLE5, GPR107, MTA1,
PNPLA6, BTBD2, EHBP1L1, ATP1A1, PPP3R1, PLCB3, TAF15, GLYR1, SP1, ARHGEF2, TCF23, MARK2, RNF40, EIF4H, LMNB1, PLEKHM2, CDKL3, MPRIP, SBNO2, IGHD1-1, IGHD1-14, IGHD1-20, IGHD1-26, IGHD1-7, IGHD1OR15-1A,
IGHD1OR15-1B, IGHD2-21, IGHD4-11, IGHD4-17, IGHD4-23, IGHD4-4, IGHD4OR15-4A, IGHD4OR15-4B, IGHD5-12, IGHD5-18, IGHD5-24, IGHD5-5, IGHD5OR15-5A, IGHD5OR15-5B, IGHD6-13, IGHD6-19, IGHD6-25, IGHD6-6, IGHD7-27, IGHVIII-22-2, TRBD1, TRDD1, TRDD2, TRDD3, NMTRS-TGA3-1,
TRIM60P10Y, NOMO2, ELOCP4, GATAD2A, IGHD3OR15-3A, IGHD3OR15-3B, RPL23AP42, TSPY21P, DERL2, ELOCP13, DGCR2, KRTAP5-14P, FLNA, ZNF865, ROMO1, REPIN1, CCAR2, YWHAEP2, SSRP1, SF3A1, EIF3B, RPL15, SLC39A7, TSPY16P, WDR1,
CALR, MTND3P3, IGHD2OR15-2A, IGHD2OR15-2B, COMMD6, ZNF768, REXO1, AKT1S1, FAM221A, ZNF780B, INF2, CAPN1, ADAM15, TFE3, CHPF2, DUS1L, MAP2K2, UBE2M, CHD3, RAVER1, RXRA, TRIM25, SMARCD2, ELOCP9, CDY8P,
CLCN7, ERGIC1, ESRRA, CPSF1, AP3D1, ZNF738, WDTC1, ATXN2L, ZMIZ2, RAPGEF1, NCOR2, MYO1C, RAB1B, SND1, PHRF1, IGF2R, SH3GLB2, OGFR, UBA1, SYMPK, TMEM258, KLF16, CLPTM1L, BCL9L, OR2M7,
OLA1P3, NIBAN2, KIF1C, CERS2, ATAD3A, MTND3P20, ABL1, SRP14, KHNYN, CNOT12, SART1, CHD4, SRSF6, XAB2, LENG8, RPL7P7, AP2B1, ZNF626, AP4S1, NDST1, SMIM26, ELF4, KLF13, ZFAND3, KMT2D

Transcription factor: ZNF880 (zinc finger protein 880)
